# Calmodulin binding transcription activators  (CAMTA)

Organism: Homo sapiens
Source: HGNC gene groups

References: PMID:17689537.

Members (2):
- CAMTA1 (calmodulin binding transcription activator 1)
- CAMTA2 (calmodulin binding transcription activator 2)

Identifier: HGNC group 1941
